# TG(24:0/22:2(13Z,16Z)/22:2(13Z,16Z))

Organism: Homo sapiens
Source: Harmonizome dataset HMDB Metabolites of Enzymes
Set type: metabolite
Association: protein-metabolite associations by manual literature curation
Measurement: association by literature curation

Genes (34):
APOE, PNPLA3, CES1, CPT2, APOA5, CPT1A, LIPF, LIPG, PNLIPRP1, PLB1, MGLL, LIPE, LIPA, MTTP, DGAT2, SLC27A1, PNLIPRP2, CETP, APOB, P4HB, APOA1, DGAT1, PNPLA4, MOGAT2, CPT1B,
APOA4, MOGAT1, LPL, CD36, MOGAT3, PNLIP, APOC3, CEL, LIPC

Link: http://www.hmdb.ca/metabolites/HMDB47499
